Disease: Venous Thrombosis
Species: Homo sapiens
Database: DisGeNET, curated associations
UMLS: C0042487
Class: Pathologic Function

Associated genes (21):
- F2 (coagulation factor II, thrombin): score 0.57; CTD; 3 papers
- F5 (coagulation factor V): score 0.50; CTD; 5 papers
- F7 (coagulation factor VII): score 0.50; CTD; 1 papers
- JAK2 (Janus kinase 2): score 0.46; CTD; 1 papers
- PROC (protein C, inactivator of coagulation factors Va and VIIIa): score 0.43; CTD; 2 papers
- PIGM (phosphatidylinositol glycan anchor biosynthesis class M): score 0.40; CTD; 1 papers
- SERPINC1 (serpin family C member 1): score 0.34; CTD; 3 papers
- F8 (coagulation factor VIII): score 0.33; CTD; 1 papers
- MTHFR (methylenetetrahydrofolate reductase): score 0.33; CTD; 1 papers
- F13A1 (coagulation factor XIII A chain): score 0.32; CTD; 1 papers
- TFPI (tissue factor pathway inhibitor): score 0.32; CTD; 1 papers
- SERPINA10 (serpin family A member 10): score 0.31; CTD; 1 papers
- CSF2 (colony stimulating factor 2): score 0.30; CTD; 1 papers
- EPO (erythropoietin): score 0.30; CTD; 2 papers
- F3 (coagulation factor III, tissue factor): score 0.30; CTD; 1 papers
- F13B (coagulation factor XIII B chain): score 0.30; CTD; 1 papers
- KDR (kinase insert domain receptor): score 0.30; CTD; 1 papers
- LPA (lipoprotein(a)): score 0.30; CTD; 1 papers
- PLAT (plasminogen activator, tissue type): score 0.30; CTD; 3 papers
- PLAU (plasminogen activator, urokinase): score 0.30; CTD; 4 papers
- PLG (plasminogen): score 0.30; CTD; 1 papers
